Organism: Homo sapiens
Source: ChEA3 tissue library, prostate
Content: genes co-expressed with the factor in samples of this tissue

Co-expressed genes (300):
DUSP9 ZP3 RCC1 GABRA5 NEIL2 HTR3A CMBL GAL MIEF1 MESP2 C1QBP ARHGEF26 ZAR1L WNT10B TAFA4 DLAT FAM81A ALDH1B1 RPL22L1 AIF1L TOMM22 SFXN1 ISOC2 PDX1 PAGE1
SMKR1 ZNF511 ACOT2 SHMT1 USP2 EFNA2 DLL3 DDT CKMT1B SMIM45 CSAG4 TBCCD1 MRPL40 BLMH LYSMD2 GSC WRAP53 UQCRFS1 NXF2B MRPL3 RSPH14 MRPL57 FXN ZNF232 NUDT19
AP1S1 RP11-796G6.1 MDH2 SLC39A8 GALR2 PARVB YDJC PRKACB TUBB8B F12 MRM3 MRPS33 TMEM106C ELAVL1 MRPS12 PIGW GTF3A FOXRED2 SMG8 MRPL45 PRDM12 NFS1 TBL2 MRPL12 NDUFB10
IFNL3P1 MRPL16 RTN4RL2 RFC3 STK32C RMI1 RCC1L NCBP2AS2 AIMP2 B3GLCT TSR1 MCAT EMC6 FUOM FAM174C NT5C3B TMEM97 LHX2 MRPS16 EEF2 AADAT COL26A1 CSAG1 POP4 WNT8B
POLRMTP1 CHCHD10 HSPA8P5 MAGEA2 SSC4D RP11-500M8.7 YIF1B ALDH18A1 EPOP MRPL4 TP53 RUVBL1 TSFM CLPP NPM3 ABCC6P2 MTCH2 COX5A MLX AFG3L2 MAJIN UQCRFS1P1 RP11-61N20.3 RP11-402P6.12 RP11-651P23.4
RP11-64K12.1 MAGEA12 PTGES3L-AARSD1 PRELID1P1 ASNSP1 ARMC10P1 SDHD ME1 MRPS18B EIF3K RP4-604G5.3 ZIC5 NSMCE3 XPOT HASPIN SLC35D4 CCDC117 RPA1 GGT4P FOXM1 RNF6 MAGEA6 CCDC177 TUBG1 ALOX15
DLD RPS2P48 PIERCE2 MRS2 CYCSP39 NABP2 MRPL47 PODXL2 MTMR6 MTHFD1 ATP5F1D MRPL37 LRFN1 HLTF SLC7A1 ANKRD20A10P HAUS6P3 PRPS1 TACO1 HNRNPF HMBS SKA3 EIF2A GSR CDK5
SACK1D ETV2 PGLYRP2 CPSF2 SEPHS1 JPT1 RP1-278E11.3 RP5-827C21.1 PDCD2L SSBP1 AP000350.10 PNMA6A TAF5 KLHL35 CKS2 DBF4 SCML2 BUD23 RANP1 MTARC1 LRR1 OXLD1 MPP2 PAX1 SUPV3L1
SDHAF3 MORN4 GRIN2C CLPB RDM1 HSPE1P3 ALKBH5 LSM4 ATP5F1B GOT1 PTPMT1 STXBP5L GAMT DKKL1 TPT1P9 RP11-60C6.5 HSPA8P1 NDUFS3 OTOP2 TMX2 ACOT1 DSCC1 TIMM10 CBX3 YARS2
HPR SNAP29 ARPC1A UBE3C NUP88 HSPH1 CKMT1A CCNB1 MAGEA1 GINS1 MRPL34 POMP ENTR1 MMP15 SPG21 PYCR1 FBXO45 GPAM DDX28 FZD9 CDCA3 UAP1 C1QL4 PBK AHSA1
RP11-756P10.3 LDHAP3 PIERCE1 MRPL51 SMUG1 SLIRP RP11-692N5.2 VARS1 FMC1 DHX36 RPS17P5 POLE3 MEST FAM86JP ADCK2 TUBA3E EID1 CYREN HSP90AB1 MRPL15 NUDT16L2P ISCA1P1 SMIM13 SLC25A15 MAGEA3
SPIC PPIAP3 TRUB1 TMEM184C ALKBH2 PCCB CHST14 PDXP ANTKMT ATP5F1C POP7 PANK1 PSMC2 PUS3 MRM1 IFT56 TTLL12 P3H4 PTGES3 MICU2 MPDU1 CCNB2 SLC25A11 HSPA8 PGAM5

Transcription factor: VAX1 (ventral anterior homeobox 1)
